Organism: Homo sapiens
Source: Enrichr library Rare Diseases AutoRIF ARCHS4 Predictions
Set type: genes associated with a disease
Resource: https://amp.pharm.mssm.edu/geneshot/

Genes (200):
PCK1, CFB, TMPRSS6, MASP2, HNF4A, HGD, C4BPA, SEC16B, AKR1C4, C4B, TMEM176A, APOH, AOX1, ACOT12, HAO2, APCS, CFHR5, UGT2B15, SLC22A1, ITIH4, SERPINF2, RBP5, FGG, CYP2J2, APOC4-APOC2,
F11, SLC38A3, ITIH3, CYP2C18, AGXT2, FCN2, ORM2, PLG, APOC2, HPR, UROC1, AFM, APOC4, RDH16, RBP4, UGT2B7, UGT1A4, NR1I2, PROC, LPA, FMO3, ENTPD5, AADAC, GBP7, KNG1,
HPD, C8A, C9, C3P1, PON1, PAH, CFHR3, HP, CFHR1, AMBP, APOA5, ACOX2, SLC25A47, GLYCTK, DMGDH, BAAT, FETUB, UGT1A1, SHMT1, PIPOX, CFI, UGT2B10, ADH6, ADH1A, C8B,
ABCC6, C1R, CYP4A22, SERPINA4, APOF, CFHR2, ACSM2A, HAO1, GLYATL1, APOC3, GYS2, FGA, SERPINA11, SERPING1, RP5-966M1.6, ACSM2B, GPT, UGT1A3, C6, F9, RP11-35N6.6, AGXT, FGL1, CYP2E1, MAT1A,
ACSM5, RGN, SERPINA1, ADH1C, CYP2C9, CFH, ECHDC2, ALDH4A1, TDO2, HABP2, ALB, CYP2C8, AGT, DIO1, TAT, ABCG8, GNMT, FTCD, MST1, ORM1, SLCO1B1, C2, PGLYRP2, VTN, SERPINA7,
A1BG, OTC, SERPIND1, EPHX1, HGFAC, ITIH1, CYB5A, F7, IGFALS, SERPINA10, GLYAT, BHMT, CPN2, PLGLB2, ADH4, ARG1, CREB3L3, SAA4, TMT1A, FGB, ASGR2, BHMT2, MTARC2, HPN, CYP4A11,
ABCG5, SELENOP, MLXIPL, RP4-608O15.3, ADH1B, ANG, F12, CYP2D6, HPX, ANGPTL3, A1CF, PLA2G12B, PRODH2, MTND4P20, CES1, SULT2A1, C3, SLC28A1, NR1H4, ABCB4, G6PC1, SLC2A2, ALDH2, HSD17B6, INHBC,
C1S, MBL2, GJB1, CFHR4, F2, F13B, TF, UGT2B4, KHK, SLC22A7, CYP8B1, MAOB, CYP2B6, EHHADH, DPYS, APOC1, CPB2, HRG, C5, ABCB11, SERPINC1, CYP4F2, NAT2, SLC10A1, UGT1A9

Set: Trimethylaminuria
